Disease: carnitine-acylcarnitine translocase deficiency
Species: Homo sapiens
Database: Alliance of Genome Resources disease annotations
Description: A lipid metabolism disorder characterized by impaired long-chain fatty acid ozidation resulting in fasting-induced hypoketotic hypoglycemia, hyperammonemia, elevated creatine kinase and transaminases, dicarboxylic aciduria, very low free carnitine and abnormal acylcarnitine profile with marked elevation of the long-chain acylcarnitines that has material basis in homozygous or compound heterozygous mutation in the SLC25A20 gene on chromosome 3p21.31.
Identifier: DOID:0111585
Synonyms: CACTD; CACT Deficiency; Carnitine-Acylcarnitine Carrier Deficiency; SLC25A20-RELATED CONDITION
Parent terms: is a autosomal recessive disease; is a lipid metabolism disorder
Evidence codes: IAGP association of genotype and phenotype

Associated genes (1):
- SLC25A20 (solute carrier family 25 member 20): implicated, IAGP
